Clostridium difficile DNA gyrase (CD gyr)
Therapeutic Target Database, clinical trial target

Gene: CD gyrA; CD gyrB

Drugs by highest clinical status
Phase 1: DS-2969
